# ATP export

Organism: Mus musculus
Source: Gene Ontology annotations
Aspect: biological process
Evidence codes: IDA direct assay; IEA electronic annotation; IMP mutant phenotype; ISO sequence orthology

The directed movement of ATP out of a cell or organelle.

Genes annotated directly (8):
- P2rx7 (purinergic receptor P2X, ligand-gated ion channel, 7): involved in, ISO
- Slc17a9 (solute carrier family 17, member 9): acts upstream of or within, ISO PMID:18375752 | acts upstream of positive effect, IMP PMID:23876310; ISO | involved in, IEA
- Calhm2 (calcium homeostasis modulator family member 2): involved in, IMP PMID:29180673; IEA; ISO
- Calhm3 (calcium homeostasis modulator 3): involved in, IDA PMID:33788965
- Calhm1 (calcium homeostasis modulator 1): involved in, IDA PMID:28734079; IDA PMID:33788965; IEA; ISO
- Calhm6 (calcium homeostasis modulator family member 6): involved in, IMP PMID:36861806
- Ank (progressive ankylosis): involved in, IEA; ISO
- Cd47 (CD47 antigen (Rh-related antigen, integrin-associated signal transducer)): acts upstream of or within, ISO

Identifier: GO:1904669
Parent terms: is a ATP transport
